GO term: lysosomal membrane organization
Species: Canis lupus familiaris
Database: Gene Ontology annotations
Description: A process that is carried out at the cellular level which results in the assembly, arrangement of constituent parts, or disassembly of a lysosomal membrane. A lysosomal membrane is the lipid bilayer surrounding the lysosome and separating its contents from the cell cytoplasm.
Identifier: GO:0097212
Synonyms: lysosomal membrane organisation; lysosome membrane organization
Parent terms: is a membrane organization; part of lysosome organization
Child terms with annotated genes: multivesicular body-lysosome fusion (2)
Aspect: biological process
Evidence codes: IEA electronic annotation

Genes annotated directly: involved in, IEA (5):
- ARF5 (ADP ribosylation factor 5)
- ATP10B (ATPase phospholipid transporting 10B (putative))
- OSBPL10 (oxysterol binding protein like 10)
- OSBPL11 (oxysterol binding protein like 11)
- OSBPL9 (oxysterol binding protein like 9)

Further genes annotated to more specific terms (2):
- CHMP3 (charged multivesicular body protein 3)
- RUFY4 (RUN and FYVE domain containing 4)
